# hemosiderosis

Organism: Homo sapiens
Source: Alliance of Genome Resources disease annotations
Evidence codes: IAGP association of genotype and phenotype

An iron metabolism disease that has material basis in an accumulation of hemosiderin, an iron-storage complex, resulting in iron overload.

Associated genes (1):
- CP (ceruloplasmin): implicated, IAGP PMID:7539672

Further genes annotated to more specific terms (1):
BCS1L

Identifier: DOID:12119
Synonyms: haemosiderosis; hemosideroses
Parent terms: is a Iron Overload
Child terms with annotated genes: GRACILE syndrome (1)
